Organism: Homo sapiens
Source: miEAA, NPInter mature

microRNAs (6):
hsa-miR-7-2-3p hsa-miR-125b-1-3p hsa-miR-125a-3p hsa-miR-615-3p hsa-miR-4319 hsa-miR-877-3p

microRNA set: CHAMP1
